Elliptocytosis
Homo sapiens, Harmonizome dataset DisGeNET Gene-Disease Associations

hematologic disorder in which an abnormally large number of erythrocytes are elliptical rather than the typical biconcave, disc shape (Mammalian Phenotype Ontology, MP_0009547)

Link: https://www.disgenet.org/browser/0/1/0/C1851741
Set type: disease
Association: gene-disease associations curated from genetic association studies
Measurement: genetic association by data aggregation from genome-wide association and other genetic association studies

Genes (26):
- ACSL4 (acyl-CoA synthetase long chain family member 4)
- ACTB (actin beta)
- ADD2 (adducin 2)
- AMMECR1 (AMMECR nuclear protein 1)
- ANK1 (ankyrin 1)
- ASPG (asparaginase)
- CAT (catalase)
- CR1 (complement C3b/C4b receptor 1 (Knops blood group))
- EPB41 (erythrocyte membrane protein band 4.1)
- EPB42 (erythrocyte membrane protein band 4.2)
- G6PD (glucose-6-phosphate dehydrogenase)
- GATA1 (GATA binding protein 1)
- GLB1 (galactosidase beta 1)
- GYPC (glycophorin C (Gerbich blood group))
- KCNE5 (potassium voltage-gated channel subfamily E regulatory subunit 5)
- NHLRC2 (NHL repeat containing 2)
- PLA1A (phospholipase A1 member A)
- S100A9 (S100 calcium binding protein A9)
- SLC4A1 (solute carrier family 4 member 1 (Diego blood group))
- SPP1 (secreted phosphoprotein 1)
- SPTA1 (spectrin alpha, erythrocytic 1)
- SPTB (spectrin beta, erythrocytic)
- TLR4 (toll like receptor 4)
- TNF (tumor necrosis factor)
- TRNT1 (tRNA nucleotidyl transferase 1)
- UGT8 (UDP glycosyltransferase 8)
